Disease: Sheldon-hall syndrome
Species: Homo sapiens
Database: GenCC gene-disease validity submissions
Identifier: MONDO:0011128

Genes (5):
- TNNI2 (troponin I2, fast skeletal type): supportive (autosomal dominant, Orphanet) PMID:23401156
- MYH3 (myosin heavy chain 3): supportive (autosomal dominant, Orphanet) PMID:16642020 PMID:23401156
- TNNT3 (troponin T3, fast skeletal type): supportive (autosomal dominant, Orphanet) PMID:23401156
- NALCN (sodium leak channel, non-selective): supportive (autosomal dominant, Orphanet) PMID:25683120
- TPM2 (tropomyosin 2): supportive (autosomal dominant, Orphanet) PMID:23401156
